GO term: positive regulation of amyloid-beta formation
Species: Canis lupus familiaris
Database: Gene Ontology annotations
Description: Any process that activates or increases the frequency, rate or extent of amyloid-beta formation.
Identifier: GO:1902004
Synonyms: positive regulation of beta-amyloid formation; up regulation of beta-amyloid formation; up-regulation of beta-amyloid formation; upregulation of beta-amyloid formation
Parent terms: is a regulation of amyloid-beta formation; is a positive regulation of amyloid precursor protein catabolic process
Regulates: positively regulates amyloid-beta formation
Aspect: biological process
Evidence codes: IBA biological aspect of ancestor; IEA electronic annotation; ISS sequence or structural similarity

Genes annotated directly (2):
- CASP3 (caspase 3): involved in, IEA; ISS
- GSAP (gamma-secretase activating protein): involved in, IBA; IEA

Genes annotated directly: involved in, IEA (8):
CHRNA7, CLU, EPHA4, GSK3A, IFNG, RECK, SLC2A13, TNF
